Organism: Homo sapiens
Source: ChEA3, Enrichr query co-occurrence library
Content: the 300 genes that most often appear with the factor in gene lists submitted for enrichment analysis

Co-occurring genes (299):
EGR1, CXCL10, DLEC1, PCDHGA5, PXDN, PCDHB16, ZNF135, THBS1, RIPOR2, MEST, LRRN3, COLEC11, CRISPLD2, IL7R, DDR2, CCND2, FGFR1, AURKB, PIEZO2, ZNF711, ZNF528, TCF7L2, AKAP12, CPA4, FOS,
CADPS2, NCOA3, ZIK1, TNS1, LPAR1, FAT4, SMIM29, ZSCAN18, AFF3, PDGFRA, GBP4, ZNF671, TAGLN, ZBTB20, ZNF418, EPHA4, CSGALNACT1, ZNF132, AAK1, TMOD2, DPYSL2, RUNX1T1, SYNE1, PRDM16, VCAN,
ITM2C, DCHS1, NTRK2, ABCB1, PTGIS, BACH2, SESN3, CD200, TSHZ2, TGFBR3, CYP1B1, SLIT1, ZNF677, PDE4B, PGM5, GFRA1, PLXNC1, HOOK3, BCL11A, ARHGAP42, GATM, FBN1, CLDN11, HECA, PCDH7,
PARM1, NPRL3, CXCL12, ZNF117, PTP4A3, RIC3, GPRASP1, COL14A1, ZNF793, LPP, PRDM8, LTBP1, SETBP1, ZNF667, LGALS12, FANCA, GDF15, IL1R1, ABLIM1, BCL2, MEGF6, SPOCK2, GAS7, FMNL3, CFH,
OSER1, SEMA5A, SYNE3, MSRB3, ITGA8, TOX, TSHZ3, SPON1, POPDC1, EFEMP1, CIITA, ADAMTS1, ZNF814, CHD6, THBD, PDE5A, ATP8A1, HOPX, MEF2C, DPYSL3, IFI44L, CPXM1, VAV3, LEF1, SSPN,
NRG1, KLF8, ARID5B, COL6A2, IGF1, DLK1, TP53INP1, VCAM1, KLF4, CD36, ARL4C, CAVIN2, SELL, KCNMB3, GBP5, ADGRA2, RORA, IRAK3, ITGB3, PCDH9, LRRK2, CPED1, ZNF471, SERPINF1, TNFRSF1B,
ZEB2, CSRNP3, ITGA4, CALCRL, NEGR1, AK5, HOOK1, SEMA3A, FAT3, CCL2, LGALSL, LCOR, DOCK10, TXNIP, ANK3, ZNF43, STAT4, ITGA6, MYL9, NFIB, SGIP1, GPX7, SMAD3, JAM3, GABRE,
TAMALIN, NREP, ZNF772, ZNF208, LRIG1, FOXP1, TRANK1, DDIT4, CARMIL1, NR2F1, ZEB1, ZNF493, PRKCB, GUCY1B1, ZBTB16, LSAMP, RFX3, PTPRS, SERPINB8, SVEP1, CPAMD8, SLC6A2, TNFAIP3, MXRA7, VASH1,
ADAMTS5, IRF8, GCNT4, RUNX2, ZNF578, PBX1, CELF2, COL5A1, MECOM, ZFP28, NT5E, MAN1A1, METAP1, CCN2, TGFB2, HHAT, GUCY1A1, PAPPA, COL18A1, TRIB2, KCNMA1, CCDC80, ZNF737, MAP1B, SOCS3,
VSIG2, LHFPL3, DMD, TIMP3, CPM, FILIP1L, ZNF439, KLF12, MRTFA, CD69, ZNF235, NFAT5, SORL1, LTBP3, LMO7, DOK6, ZNF681, IKZF2, TTN, BHLHE40, IL16, CAVIN1, DACT1, PDE4D, GRIN2A,
CEBPD, ZFP36L2, ZNF506, CD44, MFAP4, SERPINE2, PRKCSH, NFIA, TEK, KIT, MAPK10, PDE1C, PRICKLE2, HOXA3, ARRDC4, RBMS3, ITGA9, FSTL1, ZNF83, ST8SIA4, CDH19, FMN1, SULF2, ABCA1, RNF150,
TRPC6, TRPS1, TIAM1, C3, ACTA2, TRIM22, ZNF551, BNC2, ZFHX3, NID1, LGALS3, EGR3, MTSS1, DUSP12, SH3PXD2A, METAP2, PLXNA4, IL18R1, SYNPO2, TENT5C, FGL2, PPP1R9A, IGSF9B, PIK3IP1

Transcription factor: ZNF154 (zinc finger protein 154)
